GO term: positive regulation of tendon cell differentiation
Species: Danio rerio
Database: Gene Ontology annotations
Description: Any process that activates or increases the frequency, rate or extent of tendon cell differentiation.
Identifier: GO:2001051
Synonyms: positive regulation of muscle attachment cell differentiation
Parent terms: is a positive regulation of cell differentiation; is a regulation of tendon cell differentiation
Regulates: positively regulates tendon cell differentiation
Aspect: biological process
Evidence codes: IMP mutant phenotype

Genes annotated directly (1):
- nr5a2 (nuclear receptor subfamily 5, group A, member 2): involved in, IMP PMID:36905926
